Organism: Mus musculus (genes given as human orthologs)
Source: Harmonizome dataset MPO Gene-Phenotype Associations
Set type: phenotype
Association: gene-phenotype associations from phenotyping studies of knockout mice
Measurement: association by various assays depending on phenotype

Genes (176):
SCARB1, BAG4, TRPM2, TLR2, IRAK2, PYCARD, LAT2, LDLR, RAMP1, KRT1, GBP5, IRF5, IFNAR1, RELB, HSPB8, CD28, IL18, MTA2, CCL13, OLFM4, NMU, PTGER4, NOD2, PRF1, APBA3,
RNF128, IL1R1, NLRC3, CTSE, USP18, IL1RN, IL6ST, ING4, FOS, CTSC, STAT4, ADORA2B, MAVS, IL4R, MC4R, NLRP6, CD19, CCR3, DUSP1, SMG1, IL27RA, IL6R, PLCD1, SIRT3, STAT6,
NPY1R, BBS12, TNFRSF10A, BRD2, PCSK1, CXCR2, FOXP3, TNFRSF1A, CD14, CEBPB, MAP3K14, PILRB, TRADD, RHBDD3, FLT3, IL1A, IRAK4, RIOX2, DHX58, LEPR, IFNGR1, GATA1, CXCL16, IL5, CLEC7A,
NFE2L2, INPP5D, IL12A, OSMR, LIF, PPIA, MEP1A, CARD11, PTPN6, NFKBIB, IL13, IFIT2, PRKCE, IL10, ITGAD, CLIC4, IL13RA2, NCOA3, C3, LGALS3BP, F3, CLEC4D, PELI1, IRF1, LRRC4C,
TNF, FOXN1, TP53, NFATC2IP, ATG16L1, AIM2, TRAFD1, OLR1, RAB27A, ENPP2, FCER1A, TOLLIP, NCKAP1L, APEX1, SIGLEC1, IFNG, IL6, PRKAB1, STAT1, F2RL1, SMAD3, TLR8, IL10RA, IL27, SLAMF6,
NLRP3, ITGAL, TXNDC2, C5AR1, PGLYRP2, TSLP, NFKBIA, ICOS, TIPE2, C3AR1, CASP12, THBD, IL12RB2, UNC93B1, IL2, TBK1, GIMAP1-GIMAP5, ARID5A, MIR122, TBC1D23, CAV1, SERPINE1, NFIL3, SOCS2, CD44,
CLEC4E, IL13RA1, ITGB2, CXCL6, HEXB, MEFV, NLRX1, STX11, MYD88, TLR4, IL1B, LYN, ARRB2, POMC, NFKB1, CASP4, TYK2, PARP1, TICAM1, CRH, ASH1L, STING1, SPP1, MMP9, IL22,
GNAI2

Gene list: abnormal circulating interleukin level
anomaly in the amount in the blood of soluble factors which stimulate growth-related activities of leukocytes as well as other cell types; they enhance cell proliferation and differentiation, DNA synthesis, secretion of other biologically active molecules and responses to immune and inflammatory stimuli (Mammalian Phenotype Ontology, MP_0008588)
Link: http://www.informatics.jax.org/searches/Phat.cgi?id=MP:0008588
